Organism: Homo sapiens
Source: Harmonizome
Sets of proteins targeted by drugs by data aggregation

FPR1 (GROUP E 1682-2106 [PMID:16118363])
TACR1 ([125I]L703,606)
PTPN1 (COMPOUND 182 [PMID: 37500611])
NPR2 (PEPTIDE P19 [PMID: 15652659])
ESR2, ESR1 (AC-186)
GCGR ([125I]GLUCAGON (HUMAN, MOUSE, RAT))
F7 (EPTACOG ALFA (ACTIVATED))
GRPR ([D-TPI6, LEU13 Ψ(CH2NH)-LEU14]BOMBESIN-(6-14))
TRPV4 (QUINAZOLIN-4(3H) DERIVATIVE 36)
GPR139 (NCRW0105-E06)
P2RY14 (MRS4738)
EHMT2 ((S)-WILLARDIINE)
RET (RET INHIBITOR TY-1091)
NOS2 (KD7040)
F2 (BIVALIRUDIN)
SLC5A2, SLC5A4, SLC5A1 (CANAGLIFLOZIN; A C-glycosyl compound that is used (in its hemihydrate form) for treatment of type II diabetes via inhibition of sodium-glucose transport protein subtype 2. (Chemical Entities of Biological Interest Ontology, CHEBI_73274))
NMBR, GRPR ([D-PHE6, LEU13, CPA14,Ψ13-14]BOMBESIN-(6-14))
IP6K2, TCF20, GRIN2C (DEXTRORPHAN; A morphinane alkaloid that has formula C17H23NO. (Chemical Entities of Biological Interest Ontology, CHEBI_29133))
LGR6, LGR4, LGR5 (R-SPONDIN-2)
GIPR (HUMAN GIP(5-30)NH2)
CDK19, CDK8 (COMPOUND 51 [MALLINGER ET AL., 2016])
HTR2B, HTR2C, HTR2A (SDZ SER-082)
HRH1 (METHDILAZINE)
FFAR2 (TUG-1375)
TNFRSF17 (P-BCMA-101)
CHRM5, CHRM4, CHRM2, CHRM3, CHRM1 (AQ-RA 741)
S1PR2, S1PR3, S1PR5, S1PR4, S1PR1 (COMPOUND 43 [PMID: 26751273])
SLC6A3, SLC6A2, SLC6A4 (DIETHYLPROPION; An aromatic ketone that is propiophenone in which one of the hydrogens alpha- to the carbonyl is substituted by a diethylamino group. A central stimulant and indirect-acting sympathomimetic, it is an appetite depressant and is used as the hydrochloride as an anoretic in the short term management of obesity. (Chemical Entities of Biological Interest Ontology, CHEBI_4530))
SPHK1 (SK1-I)
NR1H4, PPARD (COMPOUND 25 [PMID: 32687365])

Collection: DGIdb Drug Targets 2026
